# congenital disorder of glycosylation Ib

Organism: Xenopus laevis
Source: Alliance of Genome Resources disease annotations
Evidence codes: IEA electronic annotation

A congenital disorder of glycosylation I that is characterized by protein-losing enteropathy, cyclic vomiting, profound hypoglycemia, failure to thrive, liver fibrosis, protein-losing enteropathy with hypoalbuminaemia, life-threatening intestinal bleeding of diffuse origin, protein C and S deficiency, low anti-thrombine III levels and has material basis in compound heterozygous mutation in the gene encoding mannosephosphate isomerase on chromosome 15q24.

Associated genes (2):
- mpi.L (mannose phosphate isomerase L homeolog): implicated via orthology, IEA based on MPI (Hsa)
- mpi.S (mannose phosphate isomerase S homeolog): implicated via orthology, IEA based on MPI (Hsa)

Identifier: DOID:0080554
Synonyms: carbohydrate-deficient glycoprotein syndrome type 1B; CDG1B; CDG, GASTROINTESTINAL TYPE; CDG Ib; CDGIb; congenital disorder of glycosylation 1b
Parent terms: is a congenital disorder of glycosylation type I; is a autosomal recessive disease
